cellular response to reactive oxygen species
Candidozyma auris, Gene Ontology annotations

Any process that results in a change in state or activity of a cell (in terms of movement, secretion, enzyme production, gene expression, etc.) as a result of a reactive oxygen species stimulus. Reactive oxygen species include singlet oxygen, superoxide, and oxygen free radicals.

Identifier: GO:0034614
Synonyms: cellular response to active oxygen species; cellular response to AOS; cellular response to reactive oxidative species; cellular response to reactive oxygen intermediate; cellular response to ROI; cellular response to ROS
Parent terms: is a response to reactive oxygen species; is a cellular response to oxidative stress; is a cellular response to oxygen-containing compound
Child terms with annotated genes: cellular response to hydrogen peroxide (4); cellular response to oxygen radical (5)
Aspect: biological process
Evidence codes: IEA electronic annotation

Genes annotated directly (1):
- B9J08_000543: acts upstream of or within, IEA

Further genes annotated to more specific terms (9):
B9J08_000645 B9J08_003819 B9J08_002920 B9J08_001090 B9J08_003869 B9J08_002298 B9J08_003442 CJI97_001516 B9J08_000528
